Organism: Xenopus tropicalis
Source: Alliance of Genome Resources disease annotations
Evidence codes: IEA electronic annotation

Associated genes (1):
- fzd4 (frizzled class receptor 4): implicated via orthology, IEA based on FZD4 (Hsa)

Disease: exudative vitreoretinopathy 1
An exudative vitreoretinopathy that has material basis in heterozygous mutation in the FZD4 gene on chromosome 11q14.2.
Identifier: DOID:0111412
Synonyms: Criswick-Schepens syndrome; EVR1; familial exudative vitreoretinopathy, autosomal dominant; FEVR, autosomal dominant; FZD4-RELATED DISORDERS
Parent terms: is a exudative vitreoretinopathy; is a autosomal dominant disease
